Cratogeomys gymnurus: curated Gene Ontology annotations
Source: UniProt-GOA
Evidence codes: ISS sequence or structural similarity

mitochondrial inner membrane (cellular component, GO:0005743)
- MT-CYB (Cytochrome b): located in, ISS
